# ATP1A1OS

Organism: Homo sapiens
Source: miEAA, NPInter precursor

microRNAs (3):
- hsa-mir-148a
- hsa-mir-148b
- hsa-mir-150
